Organism: Candida albicans SC5314
Source: Gene Ontology annotations
Aspect: molecular function
Evidence codes: IBA biological aspect of ancestor

Genes annotated directly (1):
- PAN6: enables, IBA

GO term: pantoate-beta-alanine ligase activity
Catalysis of the reaction: ATP + (R)-pantoate + beta-alanine = AMP + diphosphate + (R)-pantothenate.
Identifier: GO:0004592
Parent terms: is a acid-amino acid ligase activity
